L-glutamate transmembrane transporter activity
Aspergillus nidulans FGSC A4, Gene Ontology annotations

Enables the transfer of L-glutamate from one side of a membrane to the other. L-glutamate is the anion of 2-aminopentanedioic acid.

Identifier: GO:0005313
Parent terms: is a dicarboxylic acid transmembrane transporter activity; is a acidic amino acid transmembrane transporter activity; is a L-amino acid transmembrane transporter activity
Aspect: molecular function
Evidence codes: IBA biological aspect of ancestor; IDA direct assay; IEA electronic annotation

Genes annotated directly (5):
- ANIA_06118 (dicarboxylic amino acid permease agtA): enables, IDA PMID:4590000
- ANIA_06782 (dicarboxylate/amino acid:cation symporter): enables, IBA
- ANIA_08785 (citrin): enables, IBA; IEA
- ANIA_10172 (putative mitochondrial 2-oxodicarboxylate carrier protein): enables, IBA
- ANIA_10338 (putative amino acid transporter): enables, IBA; IEA
